# PMID27215781-Compound-25

Organism: Homo sapiens
Source: Probes & Drugs

Targets (5):
- AMPC: biochemical pActivity 5.9
- CNR2 (cannabinoid receptor 2): cellular pActivity 6.53
- NPC1 (NPC intracellular cholesterol transporter 1): biochemical pActivity 5.45
- RAB9A (RAB9A, member RAS oncogene family): biochemical pActivity 5.9
- SMN1 (survival of motor neuron 1, telomeric): biochemical pActivity 5.45
